GO term: chitin binding
Species: Caenorhabditis elegans
Database: Gene Ontology annotations
Description: Binding to chitin, a linear polysaccharide consisting of beta-(1->4)-linked N-acetyl-D-glucosamine residues.
Identifier: GO:0008061
Parent terms: is a carbohydrate derivative binding
Aspect: molecular function
Evidence codes: IBA biological aspect of ancestor; IDA direct assay; IEA electronic annotation

Genes annotated directly (2):
- cpg-2 (Chondroitin proteoglycan-2): enables, IDA PMID:16785326; IEA; IBA
- cpg-1 (Chondroitin proteoglycan 1): enables, IDA PMID:16785326; IEA; IBA

Genes annotated directly: enables, IEA (36):
- chil-7 (GH18 domain-containing protein)
- chil-13 (GH18 domain-containing protein)
- chil-2 (GH18 domain-containing protein)
- chil-26 (GH18 domain-containing protein)
- E01G6.1 (BPTI/Kunitz inhibitor domain-containing protein)
- chil-21 (GH18 domain-containing protein)
- chil-18 (GH18 domain-containing protein)
- chil-23 (GH18 domain-containing protein)
- chil-12 (GH18 domain-containing protein)
- Y48G1C.13 (Chitin-binding type-2 domain-containing protein)
- chil-1 (GH18 domain-containing protein;Glyco_18 domain-containing protein)
- cht-3 (Chitinase-like protein C25A8.4)
- chil-17 (GH18 domain-containing protein)
- chtb-1 (Chitin binding domain (ChtBD2) containing chtb-1)
- chil-25 (GH18 domain-containing protein)
- chil-19 (GH18 domain-containing protein)
- chil-15 (GH18 domain-containing protein)
- pqn-74 (Chitin-binding type-2 domain-containing protein)
- chil-5 (GH18 domain-containing protein)
- chil-6 (GH18 domain-containing protein)
- lmd-5 (LysM Domain (peptidoglycan binding) protein)
- chil-24 (GH18 domain-containing protein)
- lrpc-1 (Chitin-binding type-2 domain-containing protein)
- chtb-3 (EB domain-containing protein)
- chil-8 (GH18 domain-containing protein)
- lmd-4 (LysM domain-containing protein)
- cht-1 (putative endochitinase)
- chil-11 (GH18 domain-containing protein)
- cht-2 (GH18 domain-containing protein)
- chil-22 (GH18 domain-containing protein)
- chil-9 (GH18 domain-containing protein)
- chil-16 (GH18 domain-containing protein)
- chil-3 (GH18 domain-containing protein)
- T19H5.6 (GH18 domain-containing protein)
- cht-4 (GH18 domain-containing protein)
- chil-4 (GH18 domain-containing protein)

Genes annotated directly: enables, IEA; IBA (4):
C39D10.7, R02F2.4, ule-1, cbd-1
